# Liver-L2-Noninflammatory Macrophage

Organism: Homo sapiens
Source: Enrichr library Azimuth 2023
Set type: marker genes of a cell type
Resource: https://azimuth.hubmapconsortium.org/

Genes (9):
C1QA C1QB C1QC CD163 CD5L CETP FTL MS4A7 VCAM1
